# RP11-298J20.4

Organism: Homo sapiens
Source: miEAA, NPInter mature

microRNAs (1):
hsa-miR-106a-3p
